Organism: Homo sapiens
Source: KEA3, BioGRID 2021 library
Content: binding partners from BioGRID

Interacting proteins (38):
- OBSL1 (obscurin like cytoskeletal adaptor 1)
- VIRMA (vir like m6A methyltransferase associated)
- BAG2 (BAG cochaperone 2)
- IL13RA2 (interleukin 13 receptor subunit alpha 2)
- HSPA4 (heat shock protein family A (Hsp70) member 4)
- GARRE1 (granule associated Rac and RHOG effector 1)
- CEP250 (centrosomal protein 250)
- EGLN3 (egl-9 family hypoxia inducible factor 3)
- PPP2R1A (protein phosphatase 2 scaffold subunit Aalpha)
- PPP2R2C (protein phosphatase 2 regulatory subunit Bgamma)
- GABARAPL2 (GABA type A receptor associated protein like 2)
- PRKAA1 (protein kinase AMP-activated catalytic subunit alpha 1)
- HDAC5 (histone deacetylase 5)
- TRIM28 (tripartite motif containing 28)
- HSPB1 (heat shock protein family B (small) member 1)
- CSNK1A1 (casein kinase 1 alpha 1)
- PROZ (protein Z, vitamin K dependent plasma glycoprotein)
- TULP2 (TUB like protein 2)
- IL17RA (interleukin 17 receptor A)
- EMD (emerin)
- CRTC2 (CREB regulated transcription coactivator 2)
- CRTC3 (CREB regulated transcription coactivator 3)
- TRIM25 (tripartite motif containing 25)
- YWHAQ (tyrosine 3-monooxygenase/tryptophan 5-monooxygenase activation protein theta)
- PPP2CA (protein phosphatase 2 catalytic subunit alpha)
- FBXW11 (F-box and WD repeat domain containing 11)
- SLC25A1 (solute carrier family 25 member 1)
- SLC25A13 (solute carrier family 25 member 13)
- HSPA2 (heat shock protein family A (Hsp70) member 2)
- FUS (FUS DNA/RNA binding protein)
- APP (amyloid beta precursor protein)
- SHROOM3 (shroom family member 3)
- XPO1 (exportin 1)
- YWHAE (tyrosine 3-monooxygenase/tryptophan 5-monooxygenase activation protein epsilon)
- TUBA4A (tubulin alpha 4a)
- YWHAZ (tyrosine 3-monooxygenase/tryptophan 5-monooxygenase activation protein zeta)
- VCP (valosin containing protein)
- SIK1 (salt inducible kinase 1)

Kinase: SIK2 (salt inducible kinase 2)
